color blindness
Caenorhabditis elegans, Alliance of Genome Resources disease annotations

A blindness that is characterized by the inability or decreased ability to see color, or perceive color differences, under normal lighting conditions.

Identifier: DOID:13399
Synonyms: color vision defect; color vision defects; color vision deficiency; colour blindnes; colour blindness; colour vision deficiency
Parent terms: is a blindness
Child terms with annotated genes: red color blindness (1); achromatopsia (10)
Evidence codes: IEA electronic annotation

Associated genes (12):
- gpa-4 (Guanine nucleotide-binding protein alpha-4 subunit): implicated via orthology, IEA based on GNAT2 (Hsa)
- tyr-1 (Putative tyrosinase-like protein tyr-1): implicated via orthology, IEA based on tyr (Dre)
- cng-1 (Cyclic nucleotide-binding domain-containing protein): implicated via orthology, IEA based on CNGA3 (Hsa)
- che-6 (Cyclic nucleotide-binding domain-containing protein): implicated via orthology, IEA based on CNGA3 (Hsa)
- tax-4 (Cyclic nucleotide-gated channel): implicated via orthology, IEA based on CNGA3 (Hsa)
- cng-2 (Cyclic nucleotide-binding domain-containing protein): implicated via orthology, IEA based on CNGA3 (Hsa)
- tax-2 (Cyclic nucleotide-binding domain-containing protein): implicated via orthology, IEA based on CNGB3 (Hsa)
- tyr-5 (Tyrosinase copper-binding domain-containing protein): implicated via orthology, IEA based on tyr (Dre)
- tyr-3 (Putative tyrosinase-like protein tyr-3): implicated via orthology, IEA based on tyr (Dre)
- tyr-2 (ShKT domain-containing protein): implicated via orthology, IEA based on tyr (Dre)
- gpa-16 (Guanine nucleotide-binding protein alpha-16 subunit): implicated via orthology, IEA based on GNAT2 (Hsa)
- cng-3 (Cyclic nucleotide-binding domain-containing protein): implicated via orthology, IEA based on CNGA3 (Hsa)

Further genes annotated to more specific terms (2):
- atf-6 (Transcription factor atf-6 homolog)
- F57C9.6 (G-protein coupled receptors family 1 profile domain-containing protein)
